# tyrosinephosphorylated

Organism: Homo sapiens
Source: Harmonizome dataset GeneRIF Biological Term Annotations
Set type: biological term
Association: gene-biological term associations from literature-supported statements describing functions of genes
Measurement: association by literature curation

Genes (51):
ACTB ARR3 CBL CD247 CD2AP CLTA CRKL CTTN CYSLTR1 CYSLTR2 DUSP3 EGFR ELAVL1 ERBB2 FCGR2B FUT4 GAB1 GP6 GSK3B GSTK1 IFNAR1 IL4R IRF1 IRS1 LAT
MAP2K1 MAPT MATK MET MMP9 MUC5AC MVB12A NCK1 PECAM1 PPP2CA PRKCD PRKD2 PTEN PTK6 PTPN11 PTPN2 RAB5A RELA RET RPS6KB1 SH3KBP1 STAT1 STAT3 STK11 SYK
YAP1
